nuclear type mitochondrial complex I deficiency 16
Danio rerio, Alliance of Genome Resources disease annotations

A nuclear type mitochondrial complex I deficiency that has material basis in homozygous or compound heterozygous mutation in the NDUFAF5 gene on chromosome 20p12.1.

Identifier: DOID:0112096
Synonyms: MC1DN16; NDUFAF5-RELATED CONDITION
Parent terms: is a autosomal recessive disease; is a nuclear type mitochondrial complex I deficiency
Evidence codes: IEA electronic annotation

Associated genes (1):
- ndufaf5 (NADH:ubiquinone oxidoreductase complex assembly factor 5): implicated via orthology, IEA based on NDUFAF5 (Hsa)
